Organism: Sus scrofa
Source: Gene Ontology annotations
Aspect: molecular function
Evidence codes: IBA biological aspect of ancestor; IEA electronic annotation; ISS sequence or structural similarity

Genes annotated directly (3):
- EHHADH (enoyl-CoA hydratase and 3-hydroxyacyl CoA dehydrogenase): enables, IEA
- HADH (hydroxyacyl-CoA dehydrogenase): enables, IEA
- HADHA (hydroxyacyl-CoA dehydrogenase trifunctional multienzyme complex subunit alpha): enables, IEA; ISS; IBA

GO term: long-chain (3S)-3-hydroxyacyl-CoA dehydrogenase (NAD+) activity
Catalysis of the reaction: a long-chain (3S)-3-hydroxy fatty acyl-CoA + NAD+ = a long-chain 3-oxo-fatty acyl-CoA + H+ + NADH. A long-chain fatty acid has an aliphatic tail containing 13 to 22 carbons.
Identifier: GO:0016509
Parent terms: is a (3S)-3-hydroxyacyl-CoA dehydrogenase (NAD+) activity
